Organism: Aspergillus nidulans FGSC A4
Source: Gene Ontology annotations
Aspect: biological process
Evidence codes: IEA electronic annotation

Genes annotated directly (3):
- ANIA_00906 (karyopherin beta): involved in, IEA
- ANIA_06738 (protein nup170): involved in, IEA
- nudG (dynein light chain nudG): involved in, IEA

GO term: nuclear pore complex assembly
The aggregation, arrangement and bonding together of a set of components to form a nuclear pore complex.
Identifier: GO:0051292
Synonyms: NPC assembly; nuclear pore assembly; nuclear pore biogenesis; nuclear pore biosynthesis; nuclear pore complex biogenesis; nuclear pore complex biosynthesis
Parent terms: is a nuclear pore organization; is a pore complex assembly
